Gene list: protein homodimerization activity (GO:0042803)
Species: Drosophila melanogaster
Database: FlyEnrichr library GO Molecular Function 2018
Set type: genes annotated to a Gene Ontology molecular function

Genes (138):
Tpi Dlip3 CtBP Trxr1 corto svp Caf1-55 Golgin97 E(spl)m5-HLH Ork1 GstO2 Scr spz atl lolal Sod1 Golgin84 otk Gyc88E Acph-1 Ten-m CG34189 CG31674 Atf-2 Mfe2
Ace da et Gsc E(spl)m8-HLH otk2 CREG Met Madm Glyp twi inc Mhc CG17486 Dlc90F usp Syt1 CG1236 mim Vps25 14-3-3zeta step Debcl dpp Liprin-gamma
CG13202 KLHL18 dsx tHMG2 wbl CG42259 per wun CadN Cad74A mirr Liprin-beta ihog Psn spel1 Hml Septin2 Khc-73 rdx alien Septin1 ase Blm hpo trx
Cp190 Lac exu ncd wek Pph13 Buffy dbo Coprox OSCP1 Pak3 pnut ttk Orc6 Keap1 grim Dscam1 ctp rau Adh psq cos REPTOR-BP ci trsn
CG11263 shg CadN2 Trl Taf12 bru3 CG31673 oc drl AsnS Dronc Golgin245 MBD-like Camta Syx5 Fic Gal grh slpr robo2 trp Blos2 GckIII CG9331 trbl
bun Atf6 Fmr1 rpr Orco tHMG1 Ten-a se IPIP GCC185 mod(mdg4) GCC88 byn
